Organism: Homo sapiens
Source: Enrichr library CCLE Proteomics 2020
Set type: proteins with high abundance in a cell line or tissue by mass spectrometry
Resource: https://portals.broadinstitute.org/ccle

Genes (744):
CEP20, P4HA2, TRUB1, ZNF277, MTCL2, PPRC1, PABPC4, SORBS3, KLHL12, PAPPA2, TGFB1I1, TAF5, ADGRF5, RPP25L, ARSA, SNX7, RBP7, NICOL1, EZR, AADAT, AK1, CHAF1B, FBLN1, XPNPEP3, GET3,
C14orf119, BEND7, RBM15B, CEP131, SCHIP1, ARMCX4, TMLHE, RAN, XRCC1, TTC21A, TXNRD3, METTL25, KIF1C, ARHGAP31, CEP63, ECE1, ZSCAN29, EFHD1, PXYLP1, CDC37L1, FGD1, UBP1, DCHS1, ADISSP, RNF25,
EP400, CAMLG, RPP30, NEK2, GNAI3, P3H1, GTF2A2, PANK1, TOB2, IL27RA, UBXN2A, PLOD1, PLCH1, ZNF433, CD320, NLGN2, ANXA6, ULBP1, CLPB, SNX21, EFCAB14, PCLO, UNC13A, OAT, NKX2-2,
COL1A2, PPP2R2D, PHF13, MMP15, RNF34, SMG6, C10orf88, PSRC1, UNC45B, VMP1, BAP1, KIAA1671, SLC43A2, MAPK8IP3, SERPINH1, ZMYM6, MT-ATP6, ORC2, SLC36A1, GAPVD1, PSMB1, PLCD1, WNK3, HGFAC, ANKRD52,
COPS4, ARID2, ZNF341, MRPL43, FAM169A, ZNF445, HAND2, GAS2L1, TEDC2, GCAT, PLEKHH3, DCTN1, NACAD, SUPT7L, YBX2, AHSA1, GAL3ST1, LEMD3, SNX24, SPOPL, PAPSS2, FAM193A, CAMSAP1, LMNB2, CASKIN1,
SCO2, ZNF346, CES1, LGALSL, PSMB4, SERPINB7, BICDL1, CNTNAP1, USP11, ULBP3, PIK3R2, PAFAH1B3, NUDT21, MSX1, CC2D1A, PPP4R4, DLX1, ZNF776, LRRC58, KMT5A, NDRG4, TUBG1, GATB, MICA, PET117,
COPS7A, OXLD1, RBM11, STRN4, PPP1R13B, GPX7, MDM4, VWDE, LRR1, C2CD3, SLC5A3, SKP1, TCTN2, FBF1, COX7A2L, PPP1R14A, ATG16L1, MSANTD4, NEK4, PDGFD, CDC20, KLC3, OFD1, FBN1, DPH7,
CDIN1, ECI2, RPUSD2, DUOX1, KDELR3, EMSY, HLCS, CTBP2, PEX7, ZNF467, MSRB3, MARK3, LIAT1, VPS37B, PLA2G15, GFRA3, FAAP20, CDR2, GRPEL2, PMPCB, PTPN22, DDX42, DDX3X, MMRN2, SOS2,
CRK, IRF2BPL, CNIH1, DOLK, SEPTIN4, CERS1, RTN4R, RAD54B, GYG2, NDEL1, STK17A, RAB11FIP3, TATDN2, TTC17, SHROOM3, LSM12, VTI1A, PYGO1, WRNIP1, CBARP, KIF7, ALKBH7, PDK2, ETV1, PLAG1,
RNF8, CALD1, GTF2A1, CSPG4, EDC4, ANKRD13C, EFNB3, UNC5B, TIMM44, PALLD, TDRKH, CENPF, PCM1, GIPC1, KEAP1, NFKBIL1, SUGP2, DCAF11, ATG4B, PTGDS, MAPRE1, FKBP9, KCTD13, STK11, RBP1,
TESK1, PPP1R3G, WDR62, SGO2, PSMA3, SRPK1, PLCB3, CDC42EP4, PPIC, CKAP2L, TET1, CCDC32, KIF18B, RAB9A, ATF7IP, POLR2H, COPS5, FOXK2, ANO9, BAHCC1, UBN1, SIRAL1, CCDC134, ARL2BP, ATF7IP2,
MMP11, SETD2, NEU1, RAB31, MAT1A, DGCR2, SH2B3, ACOT1, OTUD7B, ZXDC, ZBTB10, YWHAH, KPNA3, TGFB3, CD53, B3GNT2, UNC13B, OTX2, ANKRA2, ZCCHC24, PZP, PREX2, HSPA4L, DSCC1, CREBBP,
SESN1, BMPR1A, ZNF227, ADAM22, ZBTB21, AKT1S1, EPHB4, NUP214, ZSCAN9, RBFOX2, CFAP36, PKIG, RAPGEF3, C1orf159, BCOR, DNAJC1, PCGF2, NRSN2, WDR87, ZNF114, TAF9, STARD4, B3GNT9, ANGEL1, CEP295,
DIRAS2, MEST, PRRT3, KLHL7, LRRC4B, CRY1, PRKAR1A, TCF25, KANK4, SAMD1, TTLL4, CEP83, MCCC2, FBXO6, WNK2, ELAC1, CHMP7, TF, MEIS2, CDC73, TMEM160, POLR2G, PSMB5, ATP2B1, B9D2,
BANP, EMD, MKNK2, LATS2, CDC42EP1, RMND5A, CEP89, OVCA2, TOB1, FIGNL1, FBXO42, DOLPP1, SELENOW, FAS, RAB9B, KIFBP, HOXD13, PSMA2, RBX1, LRFN4, ITPKA, MYOZ2, SEMA6B, GPRASP2, ANKLE2,
BCR, NUDC, PIK3IP1, PSMD14, PHYH, PRR14L, NAA30, ATF6, NEXN, APBA2, QTGAL, TAGLN, LVRN, LRFN1, CTDSP2, SPAG5, SAC3D1, SELENOM, CHMP1A, MIER2, APPL1, PSMA1, TLE2, PSMA8, XXYLT1,
ZNF462, CYB5D2, DHRS1, LIPE, PYCR2, FRMPD1, CERCAM, RAB23, GID8, AS3MT, YWHAE, EIF2AK4, ARSK, PCDH20, LAYN, COL9A2, CLK2, STBD1, SH2B1, APOBEC3B, ZSWIM9, LRP11, CCDC102A, MECOM, USP27X,
KIF1A, MSI1, BLTP3A, TSLIG3C, EXOG, TBCEL, TTN, HDLBP, PSAT1, DOCK1, RNF10, FHIP1A, PCNX3, ABI2, ZNF608, CCSER2, LRRC8E, PRRX2, RNF135, CXorf38, ZKSCAN2, NUMBL, TBC1D20, ZFP64, RAD18,
ITIH1, TBCC, CYP4X1, NIPSNAP3B, PHF23, RABGEF1, WNT5B, NHSL2, NCAPH2, TFCP2, CPS1, AIF1L, LMO4, DUSP9, STIM2, YTHDF2, ATF6B, SPRY2, PGP, NT5C2, ARHGAP42, PBK, ANKRD30A, EHMT1, SAP130,
TRAF3IP2, ISOC1, KNL1, CDK5RAP2, ASB13, COL2A1, SESN2, SALL4, SHCBP1, TTL, MGARP, CCPG1, CARD16, NKIRAS1, FAM241B, MKLN1, GAB2, ATP5ME, JOSD2, MTHFD1L, RFLNB, SETD5, DYNC2I1, ASXL3, SH3BGR,
APLP1, KRABD3, BUB1B, ANKRD36C, LRRC45, TP53I3, SGSH, ZNF189, WDR20, UBXN2B, PAPSS1, PDLIM4, PPP1CC, HOMEZ, NES, NFIB, ARPIN, OIP5, PODXL2, PSMB3, ORMDL1, ARHGEF18, VCL, RILPL1, NEBL,
GNAZ, MTO1, ZSCAN25, ERG28, GOT1, SETX, BAHD1, ZNF436, CXXC4, ID1, CEP112, ADGRL3, CGRRF1, HDAC2, CDKL5, EMILIN3, RNF157, GATA1, RRP1B, MEGF8, HNRNPH3, FBXO10, PIAS3, TET2, POLH,
FN3K, DBNDD1, TRAF5, GNG7, LPIN3, GPANK1, ZFYVE26, TBCB, MIGA2, FSD1, ZNF93, MYL9, HOXA11, MOCS1, CCDC14, DDX20, ZBTB3, SERPINF1, QSER1, SHPK, KLRG2, TMEFF1, PTMS, PRKAR1B, DGCR6L,
MPDZ, SPATS2, KIF11, KIAA1328, XIRP2, P3H4, PYCR1, ZFHX3, PHOSPHO1, P3H3, ADGRL1, PPP1R3F, NXT1, ASXL1, AFF4, CRABP2, MLLT10, RIPK1, WDR82, NDUFAF1, TUBA3C, ECSIT, ZFYVE9, RBPMS2, ESYT1,
TNRC6A, NQO2, LMOD1, EP300, RCOR2, APBB2, FAT1, APC, LDB3, IQCE, MAT2A, BMPR2, ALDH1B1, SHISA4, FAM184B, STRA6, TAF11, HPS6, DLGAP5, MTUS1, COMMD10, CLEC16A, DMWD, NUDT14, GIMAP4,
CDC25C, CRTAP, YAE1, CEP162, MAP1LC3A, MIER1, ZNF213, ZNF808, CPNE2, MTARC2, SLC25A29, RFX7, C2orf69, TPM2, FKBP10, ENTPD8, NABP2, DNASE2, REV1, DDHD1, SIK3, MPP2, SEZ6L2, DRC10, HDIP1,
CEP97, CASP6, DDX4, BLTP3B, C1orf35, PSMA4, SSX2IP, FCHSD1, PHYHD1, TAF9B, RANBP9, SIPA1L1, PDCL3, PACSIN1, SUMF1, G6PC3, TTC38, COMMD1, SIAE, TYW5, PSMA6, MCL1, DENND4B, KATNA1, ACTN1,
ACBD7, CYGB, MARVELD2, PRPS2, SAPCD2, HPSE, TXLNA, SUSD5, TRIM37, MIS18A, RMND5B, AFG2A, GET1, SEZ6L, PPFIA3, CDK16, MMACHC, ID3, ALX4, ACOX1, SDF4, RCN2, SKA2, DPCD, DAXX,
POMK, TAOK2, MRNIP, STRA13, SHMT1, RIF1, MEX3D, ITGA5, GPX4, GSTA2, DIXDC1, ZCCHC2, SRF, ARID5B, GIGYF2, SYNM, SUOX, ERCC6L, CASD1, ERF, SDCCAG8, TASOR2, EXPH5, TRIT1, CKMT1A,
KCTD17, PIAS2, GSTM4, SCO1, SETD9, ICAM5, POLDIP2, RBSN, FAM171B, SPTY2D1, PLBD1, PON2, FABP3, POFUT4, CCDC77, FBN3, HSPA4, CCDC180, BTG3

Gene set: MFE296 ENDOMETRIUM TenPx36
